U2-type catalytic step 1 spliceosome (GO:0071006)
Saccharomyces cerevisiae, YeastEnrichr library GO Cellular Component 2018

Set type: genes annotated to a Gene Ontology cellular component

Genes (16):
CWC2, PRP2, SYF1, NTC20, CWC22, CLF1, CEF1, PRP19, NAB6, SNT309, ISY1, ECM2, MRN1, SYF2, PRP45, YJU2
